Varicose veins of lower extremity
Homo sapiens, Enrichr library PheWeb 2019

Set type: genes mapped to variants associated with a trait
Resource: http://pheweb.sph.umich.edu/

Genes (23):
ABHD4, AC003101.1, ADAM18, AKAP1, C1GALT1, COPS8, DHX35, IRS1, KCNS3, LUZP2, MSH6, PTPN14, RORB, SHISA6, SLC6A2, SLC7A11, SLITRK2, SPRY4, TBC1D4, TRIML1, TSPAN4, UQCC2, VPS52
